Distal tubule & loop of Henle cell, Fetal kidney
Mus musculus, CellMarker 2.0

Papers: Single-cell transcriptomics reveals gene expression dynamics of human fetal kidney development. PLoS biology 2019 (PMID 30789893)
Tissue: Fetal kidney
Condition: normal

Marker genes (6):
- Umod (uromodulin): experiment (PMID 30789893)
- Pappa2 (pappalysin 2): experiment (PMID 30789893)
- Slc12a1 (solute carrier family 12, member 1): experiment (PMID 30789893)
- Clcn5 (chloride channel, voltage-sensitive 5): experiment (PMID 30789893)
- Mal (myelin and lymphocyte protein, T cell differentiation protein): experiment (PMID 30789893)
- Slc12a3 (solute carrier family 12, member 3): experiment (PMID 30789893)
